Organism: Xenopus laevis
Source: Gene Ontology annotations
Aspect: molecular function
Evidence codes: IEA electronic annotation

Genes annotated directly (3):
- selenop1.L (selenoprotein P1 L homeolog): enables, IEA
- selenbp1.L: enables, IEA
- selenbp1.S: enables, IEA

GO term: selenium binding
Binding to a selenium (Se) ion.
Identifier: GO:0008430
Parent terms: is a small molecule binding
